Organism: Mus musculus
Source: miEAA, miRWalk GO mature

microRNAs (7):
- mmu-miR-122-5p
- mmu-miR-30e-5p
- mmu-miR-324-3p
- mmu-miR-340-5p
- mmu-miR-34b-5p
- mmu-miR-362-5p
- mmu-miR-9-5p

microRNA set: GO0002328 pro b cell differentiation
